Organism: Homo sapiens
Source: MSigDB 2026.2.Hs, GO biological process

Members (8):
FOLR1 BMPR1A BMP4 HES1 TGFB2 EDN1 NOG EDNRA

Gene set: GOBP_PHARYNGEAL_ARCH_ARTERY_MORPHOGENESIS
pharyngeal arch artery morphogenesis
Exact source: GO:0061626
